Gene set: GRM6 human tf ARCHS4 coexpression
Species: Homo sapiens
Database: Enrichr library ARCHS4 TFs Coexp
Set type: genes whose expression correlates most with the named gene across public RNA-seq samples
Resource: http://amp.pharm.mssm.edu/archs4

Genes (299):
CEACAM22P, CTC-281F24.3, ZFP14, ZNF570, CTD-2521M24.4, ZNF583, CRPPA, DISP2, CYSLTR1, UNGP1, C4orf36, PCDHGA6, RP11-15G8.1, GPR82, AP5S1, GTF2IP7, PDE6A, RP11-111M22.2, ZNF70, MRPS17P1, NPFFR1, CRYBB2P1, ANKRD36B, DOCK8-AS1, MORN3,
ATP1A4, ZBTB25, AP1S3, NOTO, TMEM192, XKR9, SLC25A16, TVP23C, LRRC74B, LRTOMT, AC136289.1, ZBTB8A, LRRC74BNL, LY6G5B, DHODH, AC083899.1, CTD-2547L16.3, MAGIX, GRK4, AC110926.4, AL354828.2, SLC60A2, CHST12, WNT9B, NOS1,
CCNB3P1, ZNF568, ZNF283, KRT42P, CFAP74, AP4S1, FOXL2NB, ZNF665, ASZ1, RP5-1198O20.5, PRSS27, RP11-2I17.1, GSG1, GFOD2, SPINK9, AGO3, ACKR2, MTFMT, RP11-455G16.1, BCAS4, PCDHA4, KCNV1, MAS1, AC012454.4, RP11-74M13.4,
PAAF1, RP11-286N22.8, DZANK1, ZNF891, AMD1P4, CFAP97D1, ZNF431, PCDHGA8, KCNG4, RP11-169L17.3, WTIP, IZUMO1, ADAMTS4, TCEANC2, PDCD6IPP2, CABP4, MOGAT3, CATSPERB, CCDC30, PEX26, RP11-484L7.2, ZNF785, FUT2, ZNF8, FAAP24,
MGAT4C, OR7D2, HERC2P5, RP11-231P20.2, RP11-586D19.1, RP11-570L14.1, ZNF101, RP1L1, TMEM213, ZNF788P, ZNF347, IZUMO2, ANGPT4, MYCBPAP, SLC30A2, ZNF611, RP11-551L14.4, FBXW12, PCDHA10, TMEM116, OLA1P3, ZNF793, HYKK, PDE4C, RP11-153M7.3,
SLC14A2, MPLKIP, RP11-820K3.3, OPA3, ZNF774, ZNF716, USHBP1, ZBTB8B, AP006285.1, MPV17L, ZNF445, DAPK2, ZNF829, GALR1, TRIM73, SH2D6, FAM153CP, DRC8, MED15P9, NMNAT1, TMC7, ZDHHC15, AC025335.1, CHRNB4, P2RX5-TAX1BP3,
RP11-270M14.1, ZNF169, ANKS4B, ZNF835, MSH5, C2CD3, SLC26A8, DAND5, NRDE2, ZNF562, TMEM105, CARM1LP, ANKRD30B, TSPAN10, CHST6, PCDHB1, RPL5P6, ZNF969P, POLN, RP1-274L7.4, ZNF26, SSTR2, AP006285.2, NSRP1, AC111200.2,
MACROD2, ZNF506, SLC9A4, AC156455.2, PRR19, ORC4, XPNPEP3, CMB9-22P13.1, GMEB1, SLFN12L, CRX, CEP89, ACOT11, AP005901.1, RP11-307A17.2, RPS6KA5, KLC3, RSPH3, TOGARAM2, GABPB2, IRAK1BP1, ZNF844, INGX, AC073065.3, RP11-846F4.6,
KIR3DX1, TLCD2, LRMDA, GYG2P1, ZNF850, PGBD4, SLC27A5, AC016712.1, TMEM236, HYPK, ZNF99, ABCB9, RP11-153I24.5, KCTD19, SLC36A2, HMGB1P39, FAM221A, GLIPR1L2, CNKSR3, C2orf92, ARL17B, PPP5D1P, ZNF674, GEMIN6, OLA1P2,
LY6G5C, CYP46A1, RAD51D, ZNF713, AP003068.18, CHRNA7, ZNF527, SPATA6L, HERC2P8, RNFT2, WDPCP, SPIRE2, RP11-77H9.1, WFDC1, KB-1980E6.2, MTND4P30, FBXO48, TMPRSS11BNL, ACTG1P9, CYB5R5, GTF2IRD2, NKAP, TMC2, CFAP69, YWHAQP5,
C1orf167, CATSPERG, ZNF556, NUGGC, ADGRD2, RP5-1000K24.2, LHFPL5, STPG1, RASGRP3, SENP7, SLC35E3, SPACA6, HFE, LCTL, LYPD5, KIF6, LASP1NB, LRRC36, SLC52A1, ZKSCAN3, MDS2, NUBPL, RP11-515E23.1, RILPL1, PKD1L2,
CA5A, MCF2L2, BNIP3P28, CATSPER2, SAG, TMEM266, TMEM212, ZNF726, ZNF383, CCDC122, SH2D3A, C2orf81, HCAR1, ALG14, ZNF382, TRMT10B, HTN1, RRN3P1, KCNA7, ASB18, LRRC57, TBX6, F2RL3, LINC02210
